Organism: Homo sapiens
Source: miEAA, GO Annotations indirect mature

microRNAs (104):
hsa-miR-103a-3p, hsa-miR-106a-5p, hsa-miR-107, hsa-miR-10a-5p, hsa-miR-10b-5p, hsa-miR-1179, hsa-miR-1200, hsa-miR-122-5p, hsa-miR-1225-3p, hsa-miR-1255a, hsa-miR-1255b-5p, hsa-miR-1262, hsa-miR-1291, hsa-miR-1296-5p, hsa-miR-132-3p, hsa-miR-148a-3p, hsa-miR-148b-3p, hsa-miR-149-5p, hsa-miR-150-5p, hsa-miR-1538, hsa-miR-15a-5p, hsa-miR-15b-5p, hsa-miR-16-5p, hsa-miR-183-5p, hsa-miR-1914-5p,
hsa-miR-195-5p, hsa-miR-214-5p, hsa-miR-22-3p, hsa-miR-24-3p, hsa-miR-2909, hsa-miR-3064-5p, hsa-miR-3135b, hsa-miR-3155a, hsa-miR-3155b, hsa-miR-3184-3p, hsa-miR-320a-3p, hsa-miR-324-3p, hsa-miR-335-5p, hsa-miR-34a-5p, hsa-miR-3652, hsa-miR-365a-3p, hsa-miR-365b-3p, hsa-miR-3663-3p, hsa-miR-3907, hsa-miR-424-5p, hsa-miR-4267, hsa-miR-4268, hsa-miR-4286, hsa-miR-4310, hsa-miR-4323,
hsa-miR-4324, hsa-miR-4430, hsa-miR-4434, hsa-miR-4448, hsa-miR-4505, hsa-miR-4516, hsa-miR-4524a-5p, hsa-miR-4524b-5p, hsa-miR-4531, hsa-miR-4638-5p, hsa-miR-4641, hsa-miR-4654, hsa-miR-4745-3p, hsa-miR-4747-3p, hsa-miR-4769-5p, hsa-miR-484, hsa-miR-490-5p, hsa-miR-497-5p, hsa-miR-5008-3p, hsa-miR-500a-5p, hsa-miR-503-5p, hsa-miR-504-3p, hsa-miR-5187-5p, hsa-miR-539-5p, hsa-miR-544b,
hsa-miR-5586-5p, hsa-miR-562, hsa-miR-5703, hsa-miR-5787, hsa-miR-606, hsa-miR-646, hsa-miR-6504-5p, hsa-miR-6514-3p, hsa-miR-6514-5p, hsa-miR-6728-5p, hsa-miR-6737-3p, hsa-miR-6761-5p, hsa-miR-6772-3p, hsa-miR-6784-3p, hsa-miR-6802-3p, hsa-miR-6811-3p, hsa-miR-6821-5p, hsa-miR-6838-5p, hsa-miR-6842-3p, hsa-miR-6847-3p, hsa-miR-6853-5p, hsa-miR-6862-3p, hsa-miR-6870-3p, hsa-miR-6882-3p, hsa-miR-6886-5p,
hsa-miR-7157-3p, hsa-miR-7157-5p, hsa-miR-892c-5p, hsa-miR-98-5p

microRNA set: glucose import across plasma membrane (GO:0098708)
